# congenital vertical talus

Organism: Homo sapiens
Source: Rat Genome Database disease ontology annotations
Evidence codes: IAGP association of genotype and phenotype

A connective tissue disease characterized by dislocation of the talonavicular joint with vertical orientation of the talus and rigid dorsal dislocation of the navicular, equinus deformity of the calcaneus, abduction deformity of the forefoot, and contracture of the soft tissues of the hind- and mid-foot that has material basis in heterozygous mutation in the HOXD10 gene on chromosome 2q31.1.

Genes annotated directly (13):
- ARID1A (AT-rich interaction domain 1A): IAGP from ClinVar PMID:23097632
- ARX (aristaless related homeobox): IAGP from ClinVar PMID:25741868
- ASXL1 (ASXL transcriptional regulator 1): IAGP from ClinVar PMID:16412590
- ATP8A2 (ATPase phospholipid transporting 8A2): IAGP from ClinVar
- BICD2 (BICD cargo adaptor 2): IAGP from ClinVar PMID:25741868
- CREBBP (CREB binding lysine acetyltransferase): IAGP from ClinVar PMID:25741868
- DDX3X (DEAD-box helicase 3 X-linked): IAGP from ClinVar PMID:25741868
- EVC (EvC ciliary complex subunit 1): IAGP from ClinVar PMID:25741868
- HOXD10 (homeobox D10): IAGP from ClinVar; IAGP from OMIM; IAGP from ClinVar PMID:25741868
- KLHL40 (kelch like family member 40): IAGP from ClinVar PMID:23746549
- KLHL7 (kelch like family member 7): IAGP from ClinVar PMID:27392078
- OBSL1 (obscurin like cytoskeletal adaptor 1): IAGP from ClinVar PMID:19481195
- USP14 (ubiquitin specific peptidase 14): IAGP from ClinVar PMID:25741868

Identifier: DOID:0111568
Synonyms: Charcot-Marie-Tooth Disease, Foot Deformity of; congenital convex foot; congenital rocker-bottom foot; CVT; HOXD10-RELATED DISORDER; pes valgus, congenital convex
Parent terms: is a autosomal dominant disease; is a Charcot-Marie-Tooth disease; is a connective tissue disease; is a Congenital Foot Deformities
